# TG(18:1(9Z)/20:4(8Z,11Z,14Z,17Z)/20:4(8Z,11Z,14Z,17Z))

Organism: Homo sapiens
Source: Harmonizome dataset HMDB Metabolites of Enzymes
Set type: metabolite
Association: protein-metabolite associations by manual literature curation
Measurement: association by literature curation

Genes (34):
- LIPF (lipase F, gastric type)
- LIPC (lipase C, hepatic type)
- LIPG (lipase G, endothelial type)
- LIPE (lipase E, hormone sensitive type)
- MOGAT1 (monoacylglycerol O-acyltransferase 1)
- APOE (apolipoprotein E)
- MOGAT3 (monoacylglycerol O-acyltransferase 3)
- PNLIP (pancreatic lipase)
- LPL (lipoprotein lipase)
- CETP (cholesteryl ester transfer protein)
- CPT1A (carnitine palmitoyltransferase 1A)
- CPT1B (carnitine palmitoyltransferase 1B)
- PNPLA4 (patatin like domain 4, phospholipase and triacylglycerol lipase)
- MOGAT2 (monoacylglycerol O-acyltransferase 2)
- APOA5 (apolipoprotein A5)
- PNLIPRP1 (pancreatic lipase related protein 1)
- APOC3 (apolipoprotein C3)
- PNPLA3 (patatin like domain 3, 1-acylglycerol-3-phosphate O-acyltransferase)
- APOB (apolipoprotein B)
- PLB1 (phospholipase B1)
- APOA1 (apolipoprotein A1)
- PNLIPRP2 (pancreatic lipase related protein 2 (gene/pseudogene))
- MTTP (microsomal triglyceride transfer protein)
- APOA4 (apolipoprotein A4)
- LIPA (lipase A, lysosomal acid type)
- CD36 (CD36 molecule (CD36 blood group))
- SLC27A1 (solute carrier family 27 member 1)
- DGAT1 (diacylglycerol O-acyltransferase 1)
- CPT2 (carnitine palmitoyltransferase 2)
- CEL (carboxyl ester lipase)
- P4HB (prolyl 4-hydroxylase subunit beta)
- MGLL (monoglyceride lipase)
- CES1 (carboxylesterase 1)
- DGAT2 (diacylglycerol O-acyltransferase 2)

Link: http://www.hmdb.ca/metabolites/HMDB50216
